# regulation of calcineurin-NFAT signaling cascade

Organism: Homo sapiens
Source: Harmonizome dataset GO Biological Process Annotations 2025
Set type: biological process
Association: gene-biological process associations from curated gene annotations
Measurement: association by literature curation

Any process that modulates the frequency, rate or extent of the calcineurin-NFAT signaling cascade. (Gene Ontology, GO_0070884)

Genes (34):
- ACTN3 (actinin alpha 3)
- AKAP5 (A-kinase anchoring protein 5)
- AKAP6 (A-kinase anchoring protein 6)
- ATP2B4 (ATPase plasma membrane Ca2+ transporting 4)
- C10orf71 (chromosome 10 open reading frame 71)
- CAMTA1 (calmodulin binding transcription activator 1)
- CHERP (calcium homeostasis endoplasmic reticulum protein)
- CHORDC1 (cysteine and histidine rich domain containing 1)
- CHP2 (calcineurin like EF-hand protein 2)
- CIB1 (calcium and integrin binding 1)
- CLEC7A (C-type lectin domain containing 7A)
- DYRK2 (dual specificity tyrosine phosphorylation regulated kinase 2)
- EFHB (EF-hand domain family member B)
- FHL2 (four and a half LIM domains 2)
- GSK3B (glycogen synthase kinase 3 beta)
- HOMER2 (homer scaffold protein 2)
- HOMER3 (homer scaffold protein 3)
- IGF1 (insulin like growth factor 1)
- LACRT (lacritin)
- LMCD1 (LIM and cysteine rich domains 1)
- MYOZ1 (myozenin 1)
- MYOZ2 (myozenin 2)
- PLCG2 (phospholipase C gamma 2)
- PPP3CA (protein phosphatase 3 catalytic subunit alpha)
- PPP3CB (protein phosphatase 3 catalytic subunit beta)
- PPP3CC (protein phosphatase 3 catalytic subunit gamma)
- PPP3R1 (protein phosphatase 3 regulatory subunit B, alpha)
- PPP3R2 (protein phosphatase 3 regulatory subunit B, beta)
- PRNP (prion protein (Kanno blood group))
- PTBP1 (polypyrimidine tract binding protein 1)
- RCAN1 (regulator of calcineurin 1)
- SLC9A1 (solute carrier family 9 member A1)
- SPPL3 (signal peptide peptidase like 3)
- TNF (tumor necrosis factor)

Link: http://amigo.geneontology.org/amigo/term/GO:0070884
